Disease: Hypergastrinemia
Species: Homo sapiens
Database: Rat Genome Database disease ontology annotations
Description: The presence of an excess of gastrin in the blood, commonly the result of gastrin-secreting tumors (gastrinomas).
Identifier: DOID:9006840
Parent terms: is a blood protein disease
Evidence codes: IEP expression pattern

Genes annotated directly (1):
- REG1A (regenerating family member 1 alpha): IEP PMID:10348814
